# LINC01290

Organism: Homo sapiens
Source: Enrichr library lncHUB lncRNA Co-Expression
Set type: genes whose expression correlates most with the named gene across public RNA-seq samples
Resource: https://amp.pharm.mssm.edu/lnchub/

Genes (100):
KDF1, STRIP1, BICDL2, TMOD3, C6orf132, SMIM22, ZBTB7A, SFTPC, OVOL2, MPP7, CNKSR1, BICRA, S100A16, CLDN18, CCDC120, RAB25, RARG, PPP1R13L, PKP3, PRICKLE3, LAMP3, GABPB2, GNL3L, RNF223, UNC93B1,
LMO7, ESRP1, CEBPB, RAPGEFL1, RCOR1, TTC22, VDAC2, LCOR, TLCD2, CORO2A, IQGAP3, EPPK1, ARHGAP32, ESRP2, NHSL3, FAM120A, MAL2, MYO5C, S100A11, DTX2, TMEM238, GPRC5A, SPACA4, EXPH5, JUP,
IQANK1, EVPL, PPDPF, GJA9, PTBP3, ABHD17C, KLF5, CHRAC1, CCDC192, SPINT1, NT5C1B, TMPO, CBLC, FUT2, EMP2, PCDH1, TEAD3, DCLRE1C, AGER, ZBTB7B, E2F8, ZC3H12A, RHBDL2, ELF4, EPN3,
REL, STRN, SACK1H, STIM2, PLA2G10, KLF3, PITX1, MYH14, F8A2, SIPA1L3, INAVA, CASZ1, LDHAL6A, CTU1, CRYBG2, MUC1, ERV3-1, CATSPERB, PHLDA2, RTKN2, PHACTR4, ZDHHC12, CYP4B1, NRARP, PLEC
